# negative regulation of DNA replication

Organism: Xenopus laevis
Source: Gene Ontology annotations
Aspect: biological process
Evidence codes: ISS sequence or structural similarity

Any process that stops, prevents, or reduces the frequency, rate or extent of DNA replication.

Genes annotated directly (1):
- pds5a.S (PDS5 cohesin associated factor A S homeolog): acts upstream of or within, ISS

Identifier: GO:0008156
Synonyms: down regulation of DNA replication; down-regulation of DNA replication; downregulation of DNA replication
Parent terms: is a regulation of DNA replication; is a negative regulation of DNA metabolic process
Regulates: negatively regulates DNA replication
